Organism: Homo sapiens
Source: Comparative Toxicogenomics Database

Marker or mechanism genes (63):
- ACAA2 (acetyl-CoA acyltransferase 2): PMID 25070658
- ACE (angiotensin I converting enzyme): PMID 12204859, 22009550
- ACE2 (angiotensin converting enzyme 2): PMID 22009550
- ACO2 (aconitase 2): PMID 25070658
- AKR1B1 (aldo-keto reductase family 1 member B): PMID 25070658
- ALAD (aminolevulinate dehydratase): PMID 25070658
- APC (APC regulator of Wnt signaling pathway): PMID 25070658
- CCL2 (C-C motif chemokine ligand 2): PMID 25070658
- CES3 (carboxylesterase 3): PMID 25070658
- CHPT1 (choline phosphotransferase 1): PMID 16292752
- CYB5A (cytochrome b5 type A): PMID 25070658
- EBF1 (EBF transcription factor 1): PMID 25070658
- EDN1 (endothelin 1): PMID 16625121
- EIF2AK1 (eukaryotic translation initiation factor 2 alpha kinase 1): PMID 25070658
- FBLN5 (fibulin 5): PMID 25070658
- FGFR4 (fibroblast growth factor receptor 4): PMID 25070658
- GABRB1 (gamma-aminobutyric acid type A receptor subunit beta1): PMID 25070658
- GNRH1 (gonadotropin releasing hormone 1): PMID 25070658
- IFRD1 (interferon related developmental regulator 1): PMID 25070658
- IGFBP6 (insulin like growth factor binding protein 6): PMID 25070658
- LCN2 (lipocalin 2): PMID 25070658
- LCT (lactase): PMID 25070658
- LIM2 (lens intrinsic membrane protein 2): PMID 25070658
- MDH1 (malate dehydrogenase 1): PMID 25070658
- MIR126 (microRNA 126): PMID 25070658
- MIR127 (microRNA 127): PMID 25070658
- MIR128-2 (microRNA 128-2): PMID 25070658
- MIR135B (microRNA 135b): PMID 25070658
- MIR18A (microRNA 18a): PMID 25070658
- MIR19A (microRNA 19a): PMID 25070658
- MIR207: PMID 25070658
- MIR210 (microRNA 210): PMID 25070658
- MIR215 (microRNA 215): PMID 25070658
- MIR26A1 (microRNA 26a-1): PMID 25070658
- MIR30A (microRNA 30a): PMID 25070658
- MIR30B (microRNA 30b): PMID 25070658
- MIR337 (microRNA 337): PMID 25070658
- MIR341: PMID 25070658
- MIR344-1: PMID 25070658
- MIR346 (microRNA 346): PMID 25070658
- MIR349: PMID 25070658
- MIR380 (microRNA 380): PMID 25070658
- MIR99A (microRNA 99a): PMID 25070658
- MIRLET7B (microRNA let-7b): PMID 25070658
- MIRLET7D (microRNA let-7d): PMID 25070658
- MT2A (metallothionein 2A): PMID 25070658
- MT3 (metallothionein 3): PMID 25070658
- PLA2G4A (phospholipase A2 group IVA): PMID 10881173
- PRDX6 (peroxiredoxin 6): PMID 25070658
- PROS1 (protein S): PMID 25070658
- PSMA4 (proteasome 20S subunit alpha 4): PMID 25070658
- RAMP2 (receptor activity modifying protein 2): PMID 25070658
- S100A4 (S100 calcium binding protein A4): PMID 25070658
- S100A9 (S100 calcium binding protein A9): PMID 25070658
- SEPTIN5 (septin 5): PMID 25070658
- SERPINC1 (serpin family C member 1): PMID 8810955
- SERPINH1 (serpin family H member 1): PMID 25070658
- SLC25A11 (solute carrier family 25 member 11): PMID 25070658
- SNHG32 (small nucleolar RNA host gene 32): PMID 25070658
- SOD2 (superoxide dismutase 2): PMID 25070658
- THBD (thrombomodulin): PMID 12707536
- TIMP1 (TIMP metallopeptidase inhibitor 1): PMID 25070658
- TSPAN8 (tetraspanin 8): PMID 25070658

Therapeutic target genes (1):
- ALB (albumin): PMID 12394941

Disease: Respiratory Distress Syndrome
Identifier: MESH:D012128
